Transcription factor: MTERF4 (mitochondrial transcription termination factor 4)
Species: Homo sapiens
Database: ChEA3 tissue library, breast
Content: genes co-expressed with the factor in samples of this tissue

Co-expressed genes (300):
PTPN18, CCT6A3P, C11orf21, SECISBP2, ANKRD55, BANK1, GP1BA, P2RX1, SH3BGRL2, RGS6, CXCR2P1, BIN2, MEIS1, BEND2, GRAP2, LY6G6F, MED12L, MAX, FAM30C, TLK1, ALOX12, ELOVL7, RUFY1, NAT8B, TM6SF1,
CMTM5, MORC1, CPNE5, ACRBP, CLEC1B, MLH3, PTCRA, RAB37, TREML1, AC007906.1, RP11-1180F24.1, MPIG6B, PPBPP2, PTP4A2P2, PF4, SELP, MPL, ICAM2, GATA1, WHAMMP2, SLFN14, GLYATL1P1, P2RY12, MARCHF2, GGTA1P,
CFAP161, DAPP1, LYPLAL1, SMIM5, RP11-578F21.9, TRPC2, SNAP23, SAXO6, ENKUR, TAL1, GFI1B, NIPSNAP3B, DDX11L2, RP3-370M22.8, AL078584.1, ARHGDIB, TRIM40, EFHC2, GNG8, NPPA, TMEM140, GLYATL1P2, RGS18, PPBP, GUCY1B1,
RP11-142C4.5, DRC7, RRM2P3, CAVIN2, CRBN, HBQ1, ANKDD1B, CABP5, ARMC3, NFE2, TSPAN33, SPX, ACCSL, TNFSF4, GP6, LSMEM1, BTK, HEMGN, LY6G6D, CMTM2, DDX11L9, SUCNR1, GP9, GP5, BBOF1,
WIPF1, MAP3K7CL, FERMT3, MPP1, HEXIM2, NT5C3A, XXBAC-BPG32J3.20, GSAP, RAB4A, FAXDC2, HACD4, PIP4K2A, SCGB1C1, CCT6A2P, FAM30B, F13A1, FAM81B, KIF28P, MCEMP1, CCDC175, TRBV7-4, TUBB1, OST4, MTRNR2L7, SLC9A9,
VSIG2, EFCAB13, TBXAS1, PTGS1, MMRN1, PXT1, VN1R110P, SNCA, PRR29, ASS1P1, SPANXN4, NT5M, RAB33A, NCBP2L, DDX11L10, PIP4P2, GNAZ, DAMA-236L13.19, PKHD1L1, LIMS1, TRBV28, MYCT1, GSTA6P, RABGAP1L, RP11-142C4.4,
ARHGAP6, BEX3, NRGN, ZNF271P, CNST, PRUNE1, ZMYND12, PPP1R2P1, MFSD2B, LUC7L2, PDE6H, PRKCB, CTD-3214H19.16, RGS10, AQP10, PF4V1, PLA2G12A, MFNG, PLEK, OR2B6, GRB14, SCGB1C2, CARD8, TMEM185A, XK,
GPSM3, AC006116.27, TIPE2, AGBL5, DNM3, CETP, PGBD4P1, TLR5, LAMP5, ZGLP1, NPL, ERLN, CRYL1, CARD16, PCED1B, FCER1G, CMAHP, DYNLT5, PAIP2, PGRMC1, RP11-798K23.5, SCFD2, GPR18, DUSP22, GNG11,
LOC100421166, OR2B2, TRBV7-5, EGF, GET1, FRMD3, CDH20, ZNF438, H1-6, PLEKHA8P1, PADI4, BPIFB3, CGRRF1, TRBV5-4, FLI1, RP5-1055C14.6, RNF212B, GCSAML, CLEC12A, LGALSL, GPR55, N4BP2L1, ARL15, RP11-632K20.7, PATL2,
E2F6P4, HGD, SMPD4P1, AC093616.4, TZMP1, TRIM58, RP11-578C11.2, MINDY1, DOK2, MIR1199, ENPP7P10, AC006116.22, ARMC8, CTD-3092A11.3, SH3BGRL, MTFR1L, TP53TG3D, LIPC, EMC3, RARRES2P4, NT5C3AP1, H2AC6, CD226, RAP1B, C2orf68,
FKBP1B, GAB3, PIP5K1B, LPAR5, GABARAPL2, ITGB3, P2RY1, SEC14L5, LY6G6E, KLRA1P, TRAPPC3L, FYB1, DDX18P1, RHBDD1, MFAP3L, FTH1P11, DMTN, ABO, TBPL1, ZBTB14, NCOA4, RP11-206L10.8, AF146191.1, WHAMMP3, CTD-3092A11.1,
CD244, GIMAP7, IRAG2, STMP1, DDX11L1, B2M, TMC3, RSPH14, CD27, RPL37AP1, PARVB, NDUFA5, RARRES2P1, LDLRAP1, IQUB, TRIM10, KIF2A, AKAP19, BET1, NMNAT3, GAS2, RP11-550F7.1, BMP6, H3C10, SVIP
